Disease: autosomal dominant intellectual developmental disorder 48
Species: Mus musculus
Database: Alliance of Genome Resources disease annotations
Description: An autosomal dominant intellectual developmental disorder that has material basis in heterozygous mutation in the RAC1 gene on chromosome 7p22.
Identifier: DOID:0080235
Synonyms: autosomal dominant mental retardation 48; INTELLECTUAL DISABILITY, AUTOSOMAL DOMINANT 48; MRD48; RAC1-RELATED CONDITION
Parent terms: is a autosomal dominant intellectual developmental disorder
Evidence codes: IEA electronic annotation

Associated genes (3):
- Rac1 (Rac family small GTPase 1): implicated via orthology, IEA based on RAC1 (Hsa), Rac1 (Dme)
- Rac3 (Rac family small GTPase 3): implicated via orthology, IEA based on Rac1 (Dme)
- Rac2 (Rac family small GTPase 2): implicated via orthology, IEA based on Rac1 (Dme)
